GO term: chromatin lock complex
Species: Macaca mulatta
Database: Gene Ontology annotations
Description: A chromatin silencing complex that binds and bridges separate nucleosomal histones resulting in heterochromatin assembly and chromatin looping.
Identifier: GO:0061793
Parent terms: is a chromatin silencing complex
Aspect: cellular component
Evidence codes: IEA electronic annotation

Genes annotated directly (1):
- RB1 (RB transcriptional corepressor 1): part of, IEA
